U251MG
Homo sapiens, Harmonizome dataset CCLE Cell Line Gene CNV Profiles

Human glioma cell line. Morphology: glial; Species: human; Tumor: glioma. (BRENDA Tissue and Enzyme Source Ontology, BTO_0002035)

Set type: cell line
Association: gene-cell line associations by copy number variation of gene across cell lines
Measurement: copy number variation by microarray

High copy number (267):
UGT2B28, EMBP1, ADAM30, RUMY2, FCGR1BP, H2BP1, NOTCH2, NUP54, UGT2A3, UGT2B7, UGT2B11, CASC16, SMR3A, UGT2A2, CSN3, OPRPN, UGT2A1, ODAM, CABS1, FDCSP, CSN1S2AP, MUC7, GRSF1, SMR3B, HTN3,
SULT1B1, HTN1, STATH, CSN1S2BP, PRR27, RUFY3, ENAM, AMBN, UTP3, JCHAIN, UGT2B4, DCK, CSN1S1, SULT1E1, CSN2, AMTN, FHIT, MOB1B, PPBPP2, CXCL3, CXCL2, PARM1, FARS2, BTC, TMPRSS11D,
STAP1, UBA6, UBA6-DT, GNRHR, TMPRSS11GP, TMPRSS11A, LOC401134, TECRL, HAO2, HSD3B2, HSD3B1, LINC00622, ZNF697, NBPF7P, REG4, HMGCS2, HSD3BP4, SYT14P1, LOC550113, FAM47E, SCARB2, FAM47E-STBD1, TOX3, CENPC, TBX15,
WARS2, GC, CXCL1, PF4V1, CXCL5, PPBP, PF4, EPGN, EREG, CDKL2, THAP6, RCHY1, G3BP2, USO1, PHGDH, EPHA5, EPHA5-AS1, ODAPH, CXCL8, CXCL6, AREG, TMPRSS11BNL, TMPRSS11B, FTLP10, SALL1,
NAAA, SDAD1, CXCL9, CXCL11, CXCL10, ART3, LOC643802, AKTIP, IRX3, IRX5, CRNDE, AFM, ALB, AFP, COX18, LOC728040, PPEF2, LNX1, LNX1-AS2, UGT2B15, RASSF6, IRX6, MMP2, HEATR3, CNEP1R1,
C16orf78, CBLN1, LOC441025, NPFFR2, ANKRD17, PFN1P2, LOC653513, PPIAL4G, RUMY4, ANKRD20A12P, RPGRIP1L, NMU, PDCL2, LINC00919, LINC02911, POLR2B, NOA1, REST, LPCAT2, CAPNS2, EXOC1, FTO, SPINK2, N4BP1, BRD7,
ADCY7, IGFBP7, SNX20, NOD2, CYLD, TMPRSS11F, NKD1, MTHFD2L, CHD9, GSX2, CHIC2, RPL21P44, SLC6A2, CES1P2, CEP135, LOC644145, TENT4B, PPAT, PAICS, AASDH, ARL9, SRP72, CES5A, SIAH1, LOC100507577,
LONP2, SFTPA1, IGFBP7-AS1, ADAMTS3, TMPRSS11E, MMUT, SRGAP2B, ZNF423, PDGFRA, CRACD, SPMAP2L, SHCBP1, ADGRL3, CENPQ, ABCC12, NETO2, ABCC11, HDIP1, ANKRD26P1, SCAPER, HOPX, DNAJA2, VPS35, MYLK3, ORC6,
GPT2, CES1, ITFG1, CLOCK, TMEM165, SRD5A3-AS1, CNTN6, TRIM33, SRD5A3, KDR, FIP1L1, BCAS2, DENND2C, AMPD1, RNU6-35P, YTHDC1, PCDH15, FCGR1CP, LNX1-AS1, KIT, GALNTL6, CDC73, SLC4A4, KRT16P2, NBPF9,
PHKB, RBL2, GOLGA8A, SEC22B, TSHB, TSPAN2, NGF, CYFIP1, SIKE1, CCDC88A, NHLH2, CASQ2, VANGL1, SYCP1, CSDE1, NRAS, CHIA, TUBGCP5, LOC283683, SLC22A15, NIPA2, MAB21L3, SLIT3, MIR320B1, CD2,
CD58, MIR942, TTF2, TRIM45, CD101, MIR1233-1, MIR1233-2, NIPA1, WDR3, PTGFRN, ATP1A1-AS1, ATP1A1, VTCN1, WHAMMP3, GDAP2, IGSF3, MAN1A2

Low copy number (240):
PGA5, TRAP1, DNASE1, YBX3, SLC25A18, CSE1L, TMEM41B, RIT2, FBLN7, CFAP61, THRB, RHOT2, WDR90, KIF16B, RAB36, ZCCHC7, CTNNA3, XXYLT1, TRAPPC9, CTDP1, TAF1B, TMEM108, ATP11A, THEM6, SLURP1,
LYPD2, CYP11B1, LY6E, CYP11B2, LY6S-AS1, LY6E-DT, LY6H, NRBP2, PUF60, CCDC166, LINC02878, SACK1H, MIR4664, ZNF707, MAPK15, MIR937, SCRIB, CYC1, SHARPIN, MAF1, WDR97, GPAA1, ARC, GML, LOC100288181,
LY6K, PSCA, ADGRB1, MIR622, MIR661, ZNF696, MAFA, ZFP41, GLI4, EPPK1, LINC01270, EXOSC4, IQANK1, PARP10, GRINA, SPATC1, OPLAH, HGH1, MROH1, SCX, HSF1, BOP1, DGAT1, SLC52A2, FBXL6,
CATSPERQ, SCRT1, MIR939, MIR1234, LINC00353, CPSF1, GSDMD, MROH6, NAPRT, TOP1MT, PLEC, ZNF34, ZNF251, PPP1R16A, RECQL4, LRRC14, LRRC24, SLC33A2, C8orf82, GPT, GPR20, LINC01300, FOXH1, KIFC2, ADCK5,
SLC39A4, LINC00559, RHPN1, RHPN1-AS1, VPS28, TIGD5, HPSE2, ZNF517, RPL8, DENND3, LINC00051, CDKN2C, EEF1D, PYCR3, SLC45A4, C8orf33, JRK, ZNF16, LINC00977, FAF1, TONSL, PTP4A3, ARHGAP39, TMED10P1, ZNF252P,
ZNF252P-AS1, ASAP1-IT1, OC90, CHRAC1, ASAP1-IT2, ZNF7, ZNF250, ZC3H3, TMEM71, HPYR1, MIR4472-1, ZFTRAF1, GSDMC, MIR5194, COMMD5, NETO1, ZFAT-AS1, HHLA1, ADGRD1, MIR30B, MIR30D, GPIHBP1, AGO2, DNAAF11, MIR2053,
MROH5, USP22, ZNF623, KCNK9, NDRG1, LOC286094, KHDRBS3, CABYR, CYRIB, RMC1, NPC1, MARCHF11, WNK1, MIR320C2, CCN4, ANKRD29, TTC39C, CABLES1, RIOK3, PTK2, PHF20L1, ZFAT, SLA, LAMA3, MIP,
SPRYD4, GLS2, DHX38, PRIM1, CNPY2, IL23A, PAN2, STAT2, APOF, ASAP1, PKD1L2, HRH4, IMPACT, OSBPL1A, PTGES3, NACA, ATP5F1B, SNORD59B, SNORD59A, BAZ2A, TIMELESS, RBMS2, PA2G4, SUOX, RAB5B,
ARHGEF26-AS1, RPL41, ZC3H10, RNF41, MYL6, MYL6B, ESYT1, CS, COQ10A, SLC39A5, NABP2, EFR3A, PMEL, CDK2, DGKA, PYM1, TAC3, ERBB3, SLC44A5, AVIL, TSFM, RPS26, IKZF4, SMARCC2, METTL1,
LY6D, EEF1AKMT3, HSD17B6, MYO1A, NEMP1, NAB2, STAT6, MIR1228, COXFA4L2, SHMT2, ANKRD52, STAC3, NXPH4, LRP1, MMP19
